# cornified envelope assembly (GO:1903575)

Organism: Homo sapiens
Source: miEAA, GO Annotations indirect mature

microRNAs (193):
hsa-miR-106a-5p, hsa-miR-106b-5p, hsa-miR-124-3p, hsa-miR-1245a, hsa-miR-1247-3p, hsa-miR-1252-3p, hsa-miR-1262, hsa-miR-1273h-3p, hsa-miR-1273h-5p, hsa-miR-128-1-5p, hsa-miR-128-2-5p, hsa-miR-128-3p, hsa-miR-1292-3p, hsa-miR-138-5p, hsa-miR-142-3p, hsa-miR-149-3p, hsa-miR-150-5p, hsa-miR-16-5p, hsa-miR-17-3p, hsa-miR-17-5p, hsa-miR-181a-5p, hsa-miR-181b-5p, hsa-miR-181c-5p, hsa-miR-181d-5p, hsa-miR-1827,
hsa-miR-186-3p, hsa-miR-191-3p, hsa-miR-20a-5p, hsa-miR-20b-5p, hsa-miR-214-5p, hsa-miR-216a-3p, hsa-miR-219a-2-3p, hsa-miR-219b-3p, hsa-miR-22-3p, hsa-miR-223-5p, hsa-miR-24-3p, hsa-miR-2467-3p, hsa-miR-25-5p, hsa-miR-27a-3p, hsa-miR-27b-3p, hsa-miR-2861, hsa-miR-302a-3p, hsa-miR-302b-3p, hsa-miR-302c-3p, hsa-miR-302d-3p, hsa-miR-302e, hsa-miR-30b-3p, hsa-miR-3116, hsa-miR-3120-3p, hsa-miR-3130-3p,
hsa-miR-3136-3p, hsa-miR-3160-3p, hsa-miR-3178, hsa-miR-3192-5p, hsa-miR-3200-3p, hsa-miR-324-5p, hsa-miR-328-3p, hsa-miR-335-3p, hsa-miR-335-5p, hsa-miR-3609, hsa-miR-3646, hsa-miR-3678-3p, hsa-miR-3681-3p, hsa-miR-3689a-3p, hsa-miR-3689b-3p, hsa-miR-3689c, hsa-miR-372-3p, hsa-miR-373-3p, hsa-miR-375-3p, hsa-miR-377-5p, hsa-miR-3919, hsa-miR-3929, hsa-miR-4252, hsa-miR-4284, hsa-miR-4327,
hsa-miR-4466, hsa-miR-4478, hsa-miR-4482-3p, hsa-miR-4487, hsa-miR-4505, hsa-miR-455-3p, hsa-miR-4683, hsa-miR-4684-3p, hsa-miR-4701-3p, hsa-miR-4722-5p, hsa-miR-4728-5p, hsa-miR-4731-5p, hsa-miR-4763-5p, hsa-miR-4787-5p, hsa-miR-4796-3p, hsa-miR-4797-3p, hsa-miR-4797-5p, hsa-miR-485-5p, hsa-miR-490-3p, hsa-miR-495-3p, hsa-miR-5089-5p, hsa-miR-510-5p, hsa-miR-511-3p, hsa-miR-512-3p, hsa-miR-513a-5p,
hsa-miR-5186, hsa-miR-519d-3p, hsa-miR-520a-3p, hsa-miR-520b-3p, hsa-miR-520c-3p, hsa-miR-520d-3p, hsa-miR-520e-3p, hsa-miR-520g-3p, hsa-miR-520h, hsa-miR-526b-3p, hsa-miR-542-3p, hsa-miR-545-5p, hsa-miR-548ac, hsa-miR-548ae-3p, hsa-miR-548ah-3p, hsa-miR-548ah-5p, hsa-miR-548aj-3p, hsa-miR-548am-3p, hsa-miR-548aq-3p, hsa-miR-548az-5p, hsa-miR-548bb-3p, hsa-miR-548d-3p, hsa-miR-548h-3p, hsa-miR-548j-3p, hsa-miR-548q,
hsa-miR-548t-5p, hsa-miR-548x-3p, hsa-miR-548z, hsa-miR-558, hsa-miR-5588-3p, hsa-miR-5589-5p, hsa-miR-5591-3p, hsa-miR-5683, hsa-miR-5684, hsa-miR-5688, hsa-miR-5690, hsa-miR-576-3p, hsa-miR-5787, hsa-miR-586, hsa-miR-6086, hsa-miR-6089, hsa-miR-618, hsa-miR-619-5p, hsa-miR-633, hsa-miR-6499-3p, hsa-miR-6499-5p, hsa-miR-6501-3p, hsa-miR-6504-3p, hsa-miR-6506-5p, hsa-miR-6512-3p,
hsa-miR-6514-3p, hsa-miR-6516-5p, hsa-miR-660-5p, hsa-miR-661, hsa-miR-665, hsa-miR-6720-5p, hsa-miR-6736-5p, hsa-miR-6742-3p, hsa-miR-6746-5p, hsa-miR-675-5p, hsa-miR-6771-5p, hsa-miR-6773-3p, hsa-miR-6776-5p, hsa-miR-6778-3p, hsa-miR-6779-5p, hsa-miR-6780a-5p, hsa-miR-6781-5p, hsa-miR-6785-5p, hsa-miR-6799-5p, hsa-miR-6808-5p, hsa-miR-6811-3p, hsa-miR-6847-3p, hsa-miR-6849-3p, hsa-miR-6883-5p, hsa-miR-6884-5p,
hsa-miR-6893-5p, hsa-miR-6894-3p, hsa-miR-7106-5p, hsa-miR-7155-3p, hsa-miR-7159-3p, hsa-miR-744-3p, hsa-miR-766-3p, hsa-miR-7846-3p, hsa-miR-7851-3p, hsa-miR-7977, hsa-miR-8057, hsa-miR-8062, hsa-miR-8066, hsa-miR-8068, hsa-miR-8079, hsa-miR-93-5p, hsa-miR-939-3p, hsa-miR-940
